# TG(20:1(11Z)/22:5(7Z,10Z,13Z,16Z,19Z)/20:1(11Z))

Organism: Homo sapiens
Source: Harmonizome dataset HMDB Metabolites of Enzymes
Set type: metabolite
Association: protein-metabolite associations by manual literature curation
Measurement: association by literature curation

Genes (34):
PNPLA3, LPL, MGLL, CPT2, LIPF, CPT1B, DGAT1, LIPE, PLB1, APOC3, APOA5, MTTP, LIPA, LIPG, PNLIPRP1, CPT1A, CETP, APOA1, PNPLA4, PNLIP, SLC27A1, CES1, PNLIPRP2, APOA4, MOGAT3,
CD36, P4HB, APOE, LIPC, APOB, CEL, MOGAT2, DGAT2, MOGAT1

Link: http://www.hmdb.ca/metabolites/HMDB50813
